# (1->6)-beta-D-glucan biosynthetic process

Organism: Candida albicans SC5314
Source: Gene Ontology annotations
Aspect: biological process
Evidence codes: IBA biological aspect of ancestor; IEA electronic annotation; IGI genetic interaction; IMP mutant phenotype; ISS sequence or structural similarity

The chemical reactions and pathways resulting in the formation of (1->6)-beta-D-glucans.

Genes annotated directly (9):
- SKN1 (Skn1p): acts upstream of or within, ISS PMID:9079924 | involved in, IBA
- UGP1 (UTP glucose-1-phosphate uridylyltransferase): acts upstream of or within, IGI with SGD:S000001518 PMID:20949076
- KRE62 (Kre62p): involved in, IBA
- KRE6 (beta-glucan synthesis-associated protein): acts upstream of or within, IMP PMID:9079924 | involved in, IBA
- KRE1 (Kre1p): acts upstream of or within, IGI with SGD:S000005266 PMID:1938890
- BIG1 (Big1p): acts upstream of or within, IMP PMID:16552067
- SKN2 (Skn2p): involved in, IBA
- KRE5 (Kre5p): acts upstream of or within, IGI with SGD:S000005863 PMID:12271460; IMP PMID:15590817
- KRE9 (Kre9p): acts upstream of or within, IGI with SGD:S000003710 PMID:9707560; IMP PMID:9707560; IEA | involved in, IBA

Identifier: GO:0006078
Synonyms: 1,6-beta-glucan anabolism; 1,6-beta-glucan biosynthesis; 1,6-beta-glucan biosynthetic process; 1,6-beta-glucan formation; 1,6-beta-glucan synthesis; beta-1,6 glucan anabolism
Parent terms: is a (1->6)-beta-D-glucan metabolic process; is a beta-glucan biosynthetic process
